Organism: Danio rerio
Source: FishEnrichr library GO Biological Process GeneRIF
Set type: genes linked to the term through PubMed papers that mention both

Genes (10):
- smyd1a (SET and MYND domain containing 1a)
- tmod4 (tropomodulin 4 (muscle))
- qkia (QKI, KH domain containing, RNA binding a)
- mybpc2b (myosin binding protein Cb)
- hsp90aa1.1 (heat shock protein 90 alpha family class A member 1, tandem duplicate 1)
- myo18aa (myosin XVIIIAa)
- obscna (obscurin, cytoskeletal calmodulin and titin-interacting RhoGEF a)
- smyd1b (SET and MYND domain containing 1b)
- tpm3 (tropomyosin 3)
- ttn.2 (titin, tandem duplicate 2)

Gene set: skeletal myofibril assembly (GO:0014866)
